heat acclimation
Drosophila melanogaster, Gene Ontology annotations

Any process that increases heat tolerance of an organism in response to high temperatures.

Identifier: GO:0010286
Parent terms: is a response to heat
Child terms with annotated genes: cellular heat acclimation (1)
Aspect: biological process
Evidence codes: IMP mutant phenotype

Genes annotated directly (1):
- LUBEL (Linear Ubiquitin E3 ligase): involved in, IMP PMID:27702987

Further genes annotated to more specific terms (1):
CG5446
